Gene list: regulation of synaptic transmission, glutamatergic
Species: Homo sapiens
Database: Harmonizome dataset GO Biological Process Annotations 2023
Description: Any process that modulates the frequency, rate or extent of glutamatergic synaptic transmission, the process of communication from a neuron to another neuron across a synapse using the neurotransmitter glutamate. (Gene Ontology, GO_0051966)
Link: http://amigo.geneontology.org/amigo/term/GO_0051966
Set type: biological process
Association: gene-biological process associations from curated gene annotations
Measurement: association by literature curation

Genes (56):
CCR2 CACNG2 GRIN2D MEF2C GRIK3 LRRK2 GRM1 GRM3 TPRG1L SYT1 GRIN2A DGKZ HCN1 ATP1A2 NPS GRM7 NLGN3 GRM6 HOMER1 SHANK3 UNC13A TSHZ3 GRM4 TNF MAPK8IP2
DRD1 PTK2B SLC38A2 GRM2 CDH2 GRIN1 CACNG5 CDK5 GRIK1 RNF167 NLGN2 CACNG4 GRM5 DRD3 GRIN2B CACNG3 CCL2 DGKI OPHN1 CACNG8 CACNG7 NLGN1 PLPPR4 RELN ATAD1
FXR1 GRIN2C DRD2 CLN3 GRM8 NRXN1
